SEC14L2 (SEC14 like lipid binding 2)
Homo sapiens, TFLink, small-scale evidence

Targets (1):
- PSMB9 (proteasome 20S subunit beta 9): inferred by curator [TRRUST]; PMID 29087512, 7699330
